TG(18:3(6Z,9Z,12Z)/20:1(11Z)/22:5(7Z,10Z,13Z,16Z,19Z))
Homo sapiens, Harmonizome dataset HMDB Metabolites of Enzymes

Link: http://www.hmdb.ca/metabolites/HMDB53010
Set type: metabolite
Association: protein-metabolite associations by manual literature curation
Measurement: association by literature curation

Genes (34):
APOA1, APOA4, APOA5, APOB, APOC3, APOE, CD36, CEL, CES1, CETP, CPT1A, CPT1B, CPT2, DGAT1, DGAT2, LIPA, LIPC, LIPE, LIPF, LIPG, LPL, MGLL, MOGAT1, MOGAT2, MOGAT3,
MTTP, P4HB, PLB1, PNLIP, PNLIPRP1, PNLIPRP2, PNPLA3, PNPLA4, SLC27A1
